FOXM1 (forkhead box M1)
Homo sapiens, DoRothEA

Confidence scale: A (highest, curated) to E (lowest, predicted from motifs or co-expression)

Confidence A, positive mode of regulation (34):
CYP7A1 CENPB CDC6 BRCA2 ITGB1 XRCC1 LAMA4 BMI1 CCND2 CKS1B AURKB ONECUT1 CDKN1B CENPA MMP2 BIRC5 CCNB1 SKP2 CDKN1A VEGFA CCND1 FOXF1 FOS PECAM1 ESR1
CENPF CDC25C MYC CDC25B CDK1 CDC25A CDX2 LAMA2 PLK1
